Organism: Homo sapiens
Source: Gene Ontology annotations
Aspect: biological process
Evidence codes: IMP mutant phenotype

Genes annotated directly (1):
- GSN (gelsolin): involved in, IMP (part of T cell) PMID:23575248

GO term: regulation of plasma membrane raft polarization
Any process that modulates the frequency, rate or extent of plasma membrane raft polarization.
Identifier: GO:1903906
Parent terms: is a regulation of cellular localization; is a regulation of plasma membrane organization
Regulates: regulates plasma membrane raft polarization
